Organism: Mus musculus
Source: miEAA, miRWalk GO mature

microRNAs (17):
- mmu-miR-26a-5p
- mmu-miR-9-5p
- mmu-miR-324-3p
- mmu-miR-7b-5p
- mmu-miR-34b-5p
- mmu-miR-301b-3p
- mmu-miR-181b-5p
- mmu-let-7b-5p
- mmu-miR-362-5p
- mmu-miR-17-5p
- mmu-miR-30e-5p
- mmu-miR-425-5p
- mmu-miR-181a-5p
- mmu-miR-15a-5p
- mmu-miR-124-3p
- mmu-miR-758-3p
- mmu-miR-19b-3p

microRNA set: GO0015992 proton transport
